Organism: Mus musculus
Source: Enrichr library MGI Mammalian Phenotype 2017
Set type: genes associated with a phenotype

Genes (22):
- Adipor1 (adiponectin receptor 1)
- Akr1b10 (aldo-keto reductase family 1, member B10)
- Bglap (bone gamma carboxyglutamate protein)
- Bscl2 (BSCL2 lipid droplet biogenesis associated, seipin)
- Ccar2 (cell cycle activator and apoptosis regulator 2)
- Ceacam1 (CEA cell adhesion molecule 1)
- Clock (clock circadian regulator)
- Crtc1 (CREB regulated transcription coactivator 1)
- Csf2 (colony stimulating factor 2 (granulocyte-macrophage))
- Ctf1 (cardiotrophin 1)
- Ddit3 (DNA-damage inducible transcript 3)
- Esr1 (estrogen receptor 1 (alpha))
- Foxo1 (forkhead box O1)
- Gdf15 (growth differentiation factor 15)
- Gpr26 (G protein-coupled receptor 26)
- Il18 (interleukin 18)
- Mc3r (melanocortin 3 receptor)
- Ncor2 (nuclear receptor co-repressor 2)
- Npy1r (neuropeptide Y receptor Y1)
- Npy2r (neuropeptide Y receptor Y2)
- Nsun2 (NOL1/NOP2/Sun domain family member 2)
- Tbc1d4 (TBC1 domain family, member 4)

Set: MP:0004890 decreased energy expenditure
